Gene set: Age-related hearing impairment (interaction)
Species: Homo sapiens
Database: Harmonizome dataset GWAS Catalog SNP-Phenotype Associations
Link: https://www.ebi.ac.uk/gwas/search?query=Age-related hearing impairment (interaction)
Set type: phenotype
Association: gene-phenotype associations by manual GWAS curation
Measurement: genetic association by data aggregation from genome-wide association and other genetic association studies

Genes (23):
TMEM200A, SNX30, SYCP2L, PRKG1, ZFP69, SUMF1, CPA5, ZNF25, THADA, KCNIP1, LINC00886, UQCRH, STX18-AS1, GNA14, FER, TSPAN15, HEG1, SIL1, CPN1, NLGN1, PTPN14, M1AP, CSMD1
